regulation of kinase activity
Bos taurus, Gene Ontology annotations

Any process that modulates the frequency, rate or extent of kinase activity, the catalysis of the transfer of a phosphate group, usually from ATP, to a substrate molecule.

Identifier: GO:0043549
Parent terms: is a regulation of phosphorylation; is a regulation of transferase activity
Child terms with annotated genes: negative regulation of kinase activity (12); positive regulation of kinase activity (19); regulation of protein kinase activity (31)
Aspect: biological process
Evidence codes: ISS sequence or structural similarity

Genes annotated directly (1):
- EMP2 (epithelial membrane protein 2): involved in, ISS

Further genes annotated to more specific terms (35):
MAP3K7 SOCS4 CHP1 ADCYAP1 RHOA FABP4 MST1 NHERF1 STK38 TRIB2 DSTYK MRNIP DNAJA1 RAPGEF2 RAP2C ETAA1 ITGB1BP1 SMG8 CDK12 FGF1 GSKIP ADIPOQ CIB1 AIDA STRADA
HMGA2 SOCS5 RAP1A TIGAR ZGPAT LMO4 PPIA CIMAP3 LEP MT3
